Organism: Candida albicans SC5314
Source: Gene Ontology annotations
Aspect: cellular component
Evidence codes: IBA biological aspect of ancestor; IEA electronic annotation

Genes annotated directly (1):
- CAALFM_C602930WA (uncharacterized protein): located in, IEA | is active in, IBA

GO term: nuclear inner membrane
The inner, i.e. lumen-facing, lipid bilayer of the nuclear envelope.
Identifier: GO:0005637
Synonyms: inner nuclear membrane; nucleus inner membrane
Parent terms: is a organelle inner membrane; is a nuclear membrane
